# gga-miR-1763b-5p

Organism: Gallus gallus
Source: miRDB v6.0
Method: targets predicted by MirTarget, scored from 50 to 100; a score above 80 is most likely real

Predicted targets, score 80 to 90 (4):
MLF1, GATA3, TMEM182, MYRIP

Predicted targets, score 90 to 100 (2):
- MOSPD2 (motile sperm domain containing 2)
- RUNX3 (runt related transcription factor 3)

Transcript models since retired from RefSeq, score 80 or more (3):
XM_015273238 XM_015273242 XM_015285719
